N-terminal protein N-methyltransferase activity
Mus musculus, Gene Ontology annotations

Catalysis of the transfer of a methyl group from S-adenosyl-L-methionine (AdoMet) to the alpha-amino group of the N-terminal amino or imino acid residue of a protein substrate. For example, yeast Tae1p and mammalian family member METTL11A preferentially modify the N-terminal residue of substrates with the N-terminal sequence X-Pro-Lys, where X can be Pro, Ala, or Ser.

Identifier: GO:0071885
Parent terms: is a protein methyltransferase activity; is a S-adenosylmethionine-dependent methyltransferase activity
Aspect: molecular function
Evidence codes: IBA biological aspect of ancestor; IEA electronic annotation; ISO sequence orthology; ISS sequence or structural similarity

Genes annotated directly (2):
- Ntmt1 (N-terminal Xaa-Pro-Lys N-methyltransferase 1): enables, IEA; ISS; IBA; ISO
- Ntmt2 (N-terminal Xaa-Pro-Lys N-methyltransferase 2): enables, ISS; IBA; IEA; ISO
